atf1
Homo sapiens, Harmonizome dataset GeneRIF Biological Term Annotations

activating transcription factor 1. This gene encodes an activating transcription factor, which belongs to the ATF subfamily and bZIP (basic-region leucine zipper) family. It influences cellular physiologic processes by regulating the expression of downstream target genes, which are related to growth, survival, and other cellular activities. This protein is phosphorylated at serine 63 in its kinase-inducible domain by serine/threonine kinases, cAMP-dependent protein kinase A, calmodulin-dependent protein kinase I/II, mitogen- and stress-activated protein kinase and cyclin-dependent kinase 3 (cdk-3). Its phosphorylation enhances its transactivation and transcriptional activities, and enhances cell transformation. Fusion of this gene and FUS on chromosome 16 or EWSR1 on chromosome 22 induced by translocation generates chimeric proteins in angiomatoid fibrous histiocytoma and clear cell sarcoma. This gene has a pseudogene on chromosome 6. [provided by RefSeq, Aug 2010] (NCBI Entrez Gene Database, 466)

Set type: biological term
Association: gene-biological term associations from literature-supported statements describing functions of genes
Measurement: association by literature curation

Genes (12):
- ADRB2 (adrenoceptor beta 2)
- ATF1 (activating transcription factor 1)
- CDK3 (cyclin dependent kinase 3)
- EWSR1 (EWS RNA binding protein 1)
- FTMT (ferritin mitochondrial)
- GSN (gelsolin)
- HIPK2 (homeodomain interacting protein kinase 2)
- NLRC5 (NLR family CARD domain containing 5)
- PIAS3 (protein inhibitor of activated STAT 3)
- PTAFR (platelet activating factor receptor)
- PTGS2 (prostaglandin-endoperoxide synthase 2)
- RELA (RELA proto-oncogene, NF-kB subunit)
